1,3-Diphenylurea
Homo sapiens, DSigDB

Evidence: PubChem bioassay activity

Targets (6):
- AHR (aryl hydrocarbon receptor): Potency 12.5893 uM; AhR Potency (uM) 18.6791 uM; Potency 30.7625 uM
- DRD1 (dopamine receptor D1)
- ESR1 (estrogen receptor 1): Potency 19.4098 uM
- NR1I2 (nuclear receptor subfamily 1 group I member 2): Potency 12.5893 uM
- TAAR1 (trace amine associated receptor 1)
- TDP1 (tyrosyl-DNA phosphodiesterase 1): Potency 18.3564 uM
